PMC6397541 F7
Homo sapiens, Enrichr library PFOCR Pathways 2023

Study: PMC6397541
Set type: genes read from a pathway figure of a published paper
Resource: https://pfocr.wikipathways.org/

Genes (9):
- AHR (aryl hydrocarbon receptor)
- AREG (amphiregulin)
- CCL12
- CCL2 (C-C motif chemokine ligand 2)
- CCL5 (C-C motif chemokine ligand 5)
- CXCL1 (C-X-C motif chemokine ligand 1)
- CXCL2 (C-X-C motif chemokine ligand 2)
- CXCL5 (C-X-C motif chemokine ligand 5)
- EGFR (epidermal growth factor receptor)
